# negative regulation of trichoblast fate specification

Organism: Arabidopsis thaliana
Source: Gene Ontology annotations
Aspect: biological process
Evidence codes: IBA biological aspect of ancestor; IMP mutant phenotype

Any process that suppresses trichoblast fate specification.

Genes annotated directly (1):
- GL2 (HD-ZIP IV family of homeobox-leucine zipper protein with lipid-binding START domain-containing protein): acts upstream of or within, IMP PMID:8620852 | involved in, IBA

Identifier: GO:0010062
Synonyms: down regulation of trichoblast fate; down-regulation of trichoblast fate; downregulation of trichoblast fate
Parent terms: is a negative regulation of cell fate specification; is a regulation of trichoblast fate specification; is a negative regulation of plant epidermal cell differentiation
Regulates: negatively regulates trichoblast fate specification
